GO term: negative regulation of dipeptide transport
Species: Aspergillus nidulans FGSC A4
Database: Gene Ontology annotations
Description: Any process that stops, prevents or reduces the frequency, rate or extent of dipeptide transport.
Identifier: GO:2000879
Parent terms: is a regulation of dipeptide transport; is a negative regulation of oligopeptide transport
Regulates: negatively regulates dipeptide transport
Aspect: biological process
Evidence codes: IEA electronic annotation

Genes annotated directly (1):
- rcoA (protein rcoA): involved in, IEA
